GO term: triglyceride mobilization
Species: Macaca mulatta
Database: Gene Ontology annotations
Description: The release of triglycerides, any triester of glycerol, from storage within cells or tissues, making them available for metabolism.
Identifier: GO:0006642
Synonyms: triacylglycerol mobilization
Parent terms: is a triglyceride metabolic process
Aspect: biological process
Evidence codes: IBA biological aspect of ancestor; IEA electronic annotation

Genes annotated directly (2):
- APOB (apolipoprotein B): involved in, IBA
- SIRT1 (sirtuin 1): involved in, IEA
